18722011-SuppTable2f
Homo sapiens, Harmonizome dataset GeneSigDB Published Gene Signatures

Study: PMID:18722011
Link: http://genesigdb.org/genesigdb/signaturedetail.jsp?signatureId=18722011-SuppTable2f
Set type: PubMedID
Association: gene-PubMedID associations by PubMedID of publication reporting gene signature
Measurement: association by data aggregation

Genes (17):
IPCEF1, PAIP1, DPYD, AHCYL1, PSMC2, NCF1, NPEPPS, ABAT, PABPC4, FNBP1, PI4K2A, IMPDH1, GALC, EIF3J, PUDP, THUMPD2, ACOX1
